Organism: Homo sapiens
Source: ChEA3 tissue library, upper GI
Content: genes co-expressed with the factor in samples of this tissue

Co-expressed genes (300):
TTR, HELT, RP11-603J24.7, UCN3, RP11-366M4.15, SLC38A8, BP-2168N6.3, ACSL1, HINT1P1, DEPP1, TSEN15P1, TMIGD1, CLUHP4, RPL21P66, SIGLEC15, RPS20P5, RPL23AP89, RPL12P25, TIMM8AP1, RP11-170N16.1, RP11-211A18.1, JTBP1, ARHGEF39, AC019129.1, C12orf42,
SLC35F3, CTA-242H14.1, CCL19, NKX2-2, AC006548.19, HEPACAM2, C1orf105, BTG2, AC105402.3, IGFBPL1, RP11-1070A24.1, CTD-2267D19.4, RP11-69M1.4, SPRY2, HNRNPA1P76, RP11-438J1.1, ABCC11, NEUROD1, INSM1, EGF, RP3-520B18.1, MORF4L1P1, BTBD17, ISL1, PRKCG,
GPR160, GHRL, RPL34P33, VWA5B2, POU3F2, C12orf75, PPP4R4, NPAS4, RP11-481K16.2, TSPYL2, EGR4, RP11-19N8.2, ASAH1, CTD-2666L21.3, PRR22, NPHP4, RP4-620F22.3, SDHAF2, MRM1, PNPT1P1, BHMT, HSPA6, DNAJA4, RNF8, ARX,
SSTR3, CFC1, BFSP1, RPL39P34, FBXO2, SEC11C, PANX1, PPP1R1A, KRT8P30, GPR18, TBL1X, ADCY1, RP11-368J21.3, C16orf86, RPS26P15, TMEM38A, ZNF844, IRX5, CLU, ALDH1A1, YPEL5, MSI1, MBD4, HSPA1A, SMC1B,
FOXA2, NFE2L3P1, CLCNKA, MAP3K4, LVRN, NAPEPLD, C12orf76, TEX22, RP11-111F16.2, CNGA3, HMGN2P17, STARD5, TMEM161A, PDE8B, CCNJL, RPL7AP60, HOXB8, CPE, AC073410.1, TCF24, FOS, NAAA, RPL21P38, ACOT4, RP11-834C11.7,
NBR1, PABPC5, EIF5A2, PCDHB7, CNNM1, CXXC5, IP6K2, DACH2, LINGO2, MOB1B, HSPA8P5, RP11-24H1.1, ST13P18, HSPA1B, RPL7L1P10, SEZ6L, COX10, ABCC8, RPL7AP34, SLC16A10, CECR2, RP11-542C16.2, MTND4P30, RP4-814D15.2, DPH6,
NDUFAB1, CHGA, MOCS2, CACNA1F, RPL41P2, GPANK1, HERPUD1, PTPN2P1, RP5-827C21.1, ATF3, RP11-288H12.3, CYP1B1, PLEKHG3, NR4A1, TMEM200B, RP5-862P8.2, ZFAND1, SCGN, MTND4LP5, IL34, RP11-680H20.1, NPC1L1, ECI1, MFSD6L, MT1F,
SPCS2, TTLL10, OPRK1, AC104076.2, SERTAD4BP, PROM1, RP4-566D2.1, ELF5, HSP90B3P, APOA1, C19orf73, EGFEM1P, ZNF271P, PGAM2, MAGEH1, GAS1, PLEKHB1, ITGA8, ZDHHC18, RAB39A, LY6G5C, BOLL, ARSA, CTDNEP1, AC083873.4,
MOBP, POU3F3, FAM221A, CDH22, AP1AR, AL645728.1, AC073072.7, DMRTC1B, ATAD5, RPL7AP73, PRMT9, WARS2, ARL1, ZNF254, CCDC126, BBS7, CSRNP2, CEP126, RP4-778K6.1, SYT7, KLHL30, RPL21P75, QRICH1, MTHFSD, NT5C3A,
PBX4, AP5Z1, CNOT3, TMEM74, ZNF830, SIK3, AHCYL1, RPL23AP83, PSMB2, UPF3AP2, ASB14, ARGFX, POLR3E, LRP11, GOLGA6L4, AC009245.3, RNF114, RP11-175B9.2, RPL23AP65, HSPD1P11, SIK1, SETDB2, WDR48, HSPA8P1, APOBEC3H,
AL596220.1, ATXN7L1, GAGE1, CRACDL, AC133965.1, ARPC4-TTLL3, EXD1, INTS9, PIWIL4, GAPDHP66, FBXL4, MKS1, SSX1, DNAJC18, LRRN1, H2BC8, TECTA, POLM, EXOC5, AC009060.1, FLCN, AC090958.5, RGS17, SS18L1, AC010287.1,
ADAM28, HSD17B7P2, REDIC1, GLUD2, RGPD1, ATG10, RAB21, ALDH5A1, OR8B5P, IMPACT, EPDR1, UPF3AP3, APOC1, CNTN4, MAGEB3, TRAPPC4, SPATA7, SYT13, MTND2P18, RP11-325P15.2, EEF1A1P17, ZNF432, RPP21, FBXO9, ADRA1A

Transcription factor: RFX6 (regulatory factor X6)
